Organism: Homo sapiens
Source: Enrichr library Rummagene signatures
Set type: gene sets mined from supplementary tables of open-access papers
Resource: https://rummagene.com/

Labelled up (26):
ASPM, CDC25A, CDC45, CDC6, CXCL10, DHFR, DHFR2, DKK1, DTL, ESCO2, GINS1, H2AC4, H2AC8, LCORL, LYZ, MCM10, MCM4, NME1, NTS, ORM1, ORM2, RABL2A, RABL2B, SLC6A14, SPCS2,
UBD

Gene set: PMC5207303-wellcomeopenres-1-10688.nxml--Up-regulated Genes
Study: PMC5207303
